metal ion transmembrane transporter activity
Schizosaccharomyces pombe, Gene Ontology annotations

Enables the transfer of metal ions from one side of a membrane to the other.

Identifier: GO:0046873
Parent terms: is a monoatomic cation transmembrane transporter activity
Child terms with annotated genes: potassium ion transmembrane transporter activity (6); sodium ion transmembrane transporter activity (4); calcium ion transmembrane transporter activity (14); magnesium ion transmembrane transporter activity (5); transition metal ion transmembrane transporter activity (23); metal cation:monoatomic cation antiporter activity (8)
Aspect: molecular function
Evidence codes: IEA electronic annotation

Genes annotated directly: enables, IEA (9):
zip2, cta3, gdt1, SPOM_SPBC27B12.12C, mnr2, pdt1, gdt2, zip3, zrt1

Further genes annotated to more specific terms (38):
bxi1, ccc2, cch1, cis4, ctr4, ctr5, ctr6, fet4, fip1, kha1, mam301, mfc1, mme1, mmt1, mrs2, mrs3, msy1, msy2, nhe1, nic1, pcl1, pkd2, pmc1, pmr1, rsn1,
sod22, SPOM_SPAC15A10.06, SPOM_SPAC4G8.08, SPOM_SPBC1703.13C, sst1, trk1, trk2, trp1322, vcx1, vhc1, yam8, zhf1, zrg17
